GO term: lauric acid metabolic process
Species: Homo sapiens
Database: Gene Ontology annotations
Description: The chemical reactions and pathways involving lauric acid, a fatty acid with the formula CH3(CH2)10COOH. Derived from vegetable sources.
Identifier: GO:0048252
Synonyms: lauric acid metabolism; n-dodecanoic acid metabolic process; n-dodecanoic acid metabolism
Parent terms: is a medium-chain fatty acid metabolic process
Aspect: biological process
Evidence codes: IBA biological aspect of ancestor; IDA direct assay

Genes annotated directly (3):
- CYP4A11 (cytochrome P450 family 4 subfamily A member 11): involved in, IBA
- CYP4A22 (cytochrome P450 family 4 subfamily A member 22): involved in, IBA
- CYP4Z1 (cytochrome P450 family 4 subfamily Z member 1): involved in, IDA PMID:19090726; IDA PMID:29018033
